CDCP2 (Homo sapiens): relations recorded in curated interaction databases

CDCP2 interacts with CDC6 (BioGRID) [PMID 33961781]; EDEM1 (BioGRID) [PMID 33961781]; EHD4 (BioGRID) [PMID 33961781].